# snRNA transcription by RNA polymerase II

Organism: Arabidopsis thaliana
Source: Gene Ontology annotations
Aspect: biological process
Evidence codes: IBA biological aspect of ancestor

The synthesis of small nuclear RNA (snRNA) from a DNA template by RNA Polymerase II (Pol II), originating at a Pol II promoter.

Genes annotated directly (2):
- SRD2 (snRNA activating complex family protein): involved in, IBA
- MYB4R1 (myb domain protein 4r1): involved in, IBA

Identifier: GO:0042795
Synonyms: snRNA transcription from Pol II promoter; snRNA transcription from RNA polymerase II promoter
Parent terms: is a transcription by RNA polymerase II; is a snRNA transcription
